Gene list: FGG
Species: Homo sapiens
Database: Harmonizome dataset Pathway Commons Protein-Protein Interactions
Description: fibrinogen gamma chain. The protein encoded by this gene is the gamma component of fibrinogen, a blood-borne glycoprotein comprised of three pairs of nonidentical polypeptide chains. Following vascular injury, fibrinogen is cleaved by thrombin to form fibrin which is the most abundant component of blood clots. In addition, various cleavage products of fibrinogen and fibrin regulate cell adhesion and spreading, display vasoconstrictor and chemotactic activities, and are mitogens for several cell types. Mutations in this gene lead to several disorders, including dysfibrinogenemia, hypofibrinogenemia and thrombophilia. Alternative splicing results in two transcript variants encoding different isoforms. [provided by RefSeq, Jul 2008] (NCBI Entrez Gene Database, 2266)
Link: http://www.ncbi.nlm.nih.gov/gene/2266
Set type: interacting protein
Association: protein-protein associations from low-throughput or high-throughput protein-protein interaction data
Measurement: association by data aggregation

Genes (91):
A1BG A2M AHSG ALB AMBP APCS APOA1 APOA2 APOA4 APOC1 APOC2 APOC3 APOE APOM ASB12 ASB6 ASB7 ASPM C1R C1S C3 C4A C4BPA C4BPB C6
C9 CD5L CFB CFH CLU COL6A6 CP DNA2 DUOX1 EPYC F13A1 F13B F2 FGA FGB FN1 GC GCC2 GRIA1 GRIA2 GRIA3 GRIA4 HP HPR HRG
ICAM1 IGFALS IGHG2 IGLC2 IGLL5 ITGAM ITGB3 ITIH1 ITIH2 ITIH4 KHDRBS2 KIAA0753 KIRREL1 KLC1 KNG1 LBP LUM OPTN ORM2 PLG PON1 PON3 PROC PROS1 PTK2
PTPN1 SAA2 SAA4 SERPINA1 SERPINA5 SERPINC1 SERPIND1 SHBG SPTLC2 SUMO2 SYK TRIM33 TTR UBE2L3 VKORC1 VTN
